Organism: Schizosaccharomyces pombe
Source: PomBase single-locus phenotype annotations

Genes whose perturbation gives this phenotype (6):
- gnr1 (heterotrimeric G protein beta subunit Gnr1): gnr1delta (deletion, reporter gene assay) PMID:23843946; gnr1delta (deletion, reporter gene assay) PMID:16884933
- gpa1 (G-protein alpha subunit): gpa1+ (wild_type, Overexpression, reporter gene assay) PMID:19285552
- map1 (DNA-binding transcription factor, MADS-box Map1): map1+ (wild_type, Overexpression, reporter gene assay) PMID:12172965
- pmp1 (dual-specificity MAP kinase phosphatase Pmp1): pmp1delta (deletion, reporter gene assay) PMID:12172965
- rgs1 (G-protein-signaling regulator Rgs1): rgs1delta (deletion, transcript expression level) PMID:10417652; rgs1delta (deletion, reporter gene assay) PMID:12172965
- sxa2 (serine carboxypeptidase Sxa2): sxa2delta (deletion, reporter gene assay) PMID:9191273

Phenotype: increased transcriptional response to pheromone
A transcription regulation phenotype in which pheromone-responsive positive regulation of transcription from an RNA polymerase II promoter is increased.
Identifier: FYPO:0004581
Synonyms: increased positive regulation of transcription from RNA polymerase II promoter by pheromones
Parent terms: is a abnormal positive regulation of transcription; is a abnormal transcriptional response to pheromone
